Organism: Homo sapiens
Source: MSigDB 2026.2.Hs, WikiPathways

Members (7):
- PYCARD (PYD and CARD domain containing)
- NOX1 (NADPH oxidase 1)
- TLR4 (toll like receptor 4)
- IL1B (interleukin 1 beta)
- NFKB1 (nuclear factor kappa B subunit 1)
- CASP1 (caspase 1)
- CTSB (cathepsin B)

Gene set: WP_NANOMATERIAL_INDUCED_INFLAMMASOME_ACTIVATION
Nanomaterial induced inflammasome activation
Exact source: WP3890
